Disease: Hypermagnesemia, CTCAE
Species: Homo sapiens
Database: DisGeNET, all sources
UMLS: C4554647
Class: Finding

Score 0.1 to 0.3 (7):
ALDOB, CASR, AP2S1, CLCNKB, GNA11, SLC12A3, CLDN10
